wheat allergy
Homo sapiens, DISEASES (Jensen lab), experiments channel; confidence from 1 to 5

A food allergy that develops_from exposure to and particularly consumption of wheat, and has symptom that are both gastrointestinal and nongastrointestinal in nature, such as diarrhea, mouth and throat irritation, headache, hives, skin rashes, and anaphylaxis.

Identifier: DOID:3660
Synonyms: allergy to wheat; wheat allergic reaction; wheat allergies; wheat hypersensitivities; wheat hypersensitivity
Parent terms: is a food allergy

Genes annotated directly: confidence 1, TIGA (4):
- HLA-DQA1 (major histocompatibility complex, class II, DQ alpha 1)
- HLA-DRB1 (major histocompatibility complex, class II, DR beta 1)
- HLA-DRB5 (major histocompatibility complex, class II, DR beta 5)
- RBFOX1 (RNA binding fox-1 homolog 1)
